MTDH (Homo sapiens): relations recorded in curated interaction databases

MTDH interacts with ABCA12 (BioGRID) [PMID 22199357]; ABCC3 (BioGRID) [PMID 22199357]; ABTB1 (BioGRID) [PMID 22199357]; ACE2 (BioGRID) [PMID 36057605]; ACIN1 (IntAct/BioGRID) [PMID 34591612]; ACTL6A (BioGRID) [PMID 26186194]; ACTN1 (BioGRID) [PMID 22199357]; ADCK2 (BioGRID) [PMID 22199357]; ADGRA2 (BioGRID) [PMID 22199357]; AGAP3 (BioGRID) [PMID 22199357]; AGO2 (IntAct) [PMID 24981741]; AIMP2 (BioGRID) [PMID 22199357]; ALOX5 (BioGRID) [PMID 22199357]; ANKRD13D (BioGRID) [PMID 22199357]; ANKRD26P1 (BioGRID) [PMID 22199357]; ANKRD50 (BioGRID) [PMID 33961781]; ANPEP (BioGRID) [PMID 22199357, 34709727]; ANXA2 (BioGRID) [PMID 22199357]; AP2A1 (IntAct/BioGRID) [PMID 22199357, 34591612]; AP2A2 (IntAct/BioGRID) [PMID 34591612]; AP2B1 (IntAct/BioGRID) [PMID 34591612]; AP2M1 (IntAct/BioGRID) [PMID 34591612]; ARNT2 (BioGRID) [PMID 22199357]; ARRDC1 (BioGRID) [PMID 22199357]; ATP2A1 (BioGRID) [PMID 34079125].
MTDH interacts with AXL (BioGRID) [PMID 22199357]; B3GAT1 (BioGRID) [PMID 34079125]; BCAP31 (BioGRID) [PMID 34079125]; BCAS3 (BioGRID) [PMID 22199357]; BCAS4 (BioGRID) [PMID 22199357]; BCCIP (BioGRID) [PMID 18440304]; BCS1L (BioGRID) [PMID 22199357]; BIRC3 (BioGRID) [PMID 30948266]; BRD7 (BioGRID) [PMID 30940648]; BRIX1 (IntAct/BioGRID) [PMID 34591612]; BTN1A1 (BioGRID) [PMID 22199357]; BTRC (BioGRID) [PMID 28049764]; C7orf50 (IntAct/BioGRID) [PMID 34591612]; C9orf78 (BioGRID) [PMID 35241646]; CANX (IntAct/BioGRID) [PMID 29568061]; CAPN2 (BioGRID) [PMID 22199357]; CAPRIN1 (BioGRID) [PMID 29395067, 35271311]; CAPZB (BioGRID) [PMID 35271311]; CARD8 (BioGRID) [PMID 22199357]; CCDC8 (BioGRID) [PMID 24711643]; CCL20 (BioGRID) [PMID 22199357]; CCN2 (BioGRID) [PMID 22199357]; CCNDBP1 (BioGRID) [PMID 22199357]; CCT4 (BioGRID) [PMID 22199357]; CD109 (BioGRID) [PMID 22199357].
MTDH interacts with CD22 (BioGRID) [PMID 22199357]; CD274 (BioGRID) [PMID 32941674]; CDC14B (BioGRID) [PMID 22199357]; CDC42 (BioGRID) [PMID 31478661, 31871319]; CDK7 (BioGRID) [PMID 36042349]; CENPJ (BioGRID) [PMID 22199357]; CEP162 (BioGRID) [PMID 22199357]; CFAP141 (BioGRID) [PMID 33961781]; CFTR (IntAct) [PMID 36012204]; CHD3 (BioGRID) [PMID 28977666]; CHD4 (BioGRID) [PMID 28977666]; CIT (BioGRID) [PMID 31586073]; CKAP2 (BioGRID) [PMID 33961781]; CKAP4 (BioGRID) [PMID 34079125]; CLCN7 (BioGRID) [PMID 22199357]; CLDN2 (BioGRID) [PMID 22199357]; CLEC4E (BioGRID) [PMID 34709727]; CLMN (BioGRID) [PMID 22199357]; COL13A1 (BioGRID) [PMID 22199357]; COL4A4 (BioGRID) [PMID 22199357]; COL6A1 (BioGRID) [PMID 22199357]; CPT2 (BioGRID) [PMID 22199357]; CREBBP (IntAct/BioGRID) [PMID 18316612, 26141861]; CRIM1 (BioGRID) [PMID 22199357]; CSNK2A1 (IntAct/BioGRID) [PMID 22113938].
MTDH interacts with CTCF (BioGRID) [PMID 35271311]; CTSB (BioGRID) [PMID 22199357]; CUL3 (IntAct/BioGRID) [PMID 21145461]; CUL4B (BioGRID) [PMID 28225217]; CUL7 (BioGRID) [PMID 22199357]; CUL9 (BioGRID) [PMID 22199357]; CYB5B (IntAct/BioGRID) [PMID 34591612]; CYCS (BioGRID) [PMID 33961781]; CYFIP2 (BioGRID) [PMID 22199357]; CYLD (BioGRID) [PMID 31067453]; CYP27A1 (BioGRID) [PMID 22199357]; CYP4V2 (BioGRID) [PMID 22199357]; DBN1 (BioGRID) [PMID 22199357]; DCAF15 (BioGRID) [PMID 31452512]; DDRGK1 (BioGRID) [PMID 32807901]; DDX21 (IntAct/BioGRID) [PMID 34591612]; DDX24 (IntAct/BioGRID) [PMID 34591612]; DDX27 (IntAct/BioGRID) [PMID 34591612]; DDX50 (IntAct/BioGRID) [PMID 34591612]; DDX54 (IntAct/BioGRID) [PMID 34591612]; DERL1 (BioGRID) [PMID 34079125]; DHFR2 (BioGRID) [PMID 34079125]; DHX30 (IntAct/BioGRID) [PMID 34591612]; DHX9 (IntAct/BioGRID) [PMID 34591612]; DIPK2A (IntAct) [PMID 29666759].
MTDH interacts with DISC1 (IntAct/BioGRID) [PMID 29961565]; DKC1 (IntAct/BioGRID) [PMID 34591612]; DMTF1 (BioGRID) [PMID 22199357]; DNAH5 (BioGRID) [PMID 22199357]; DNAI4 (BioGRID) [PMID 22199357]; DNAJC1 (BioGRID) [PMID 33957083]; DNAJC14 (BioGRID) [PMID 33957083]; DNAJC16 (BioGRID) [PMID 33957083]; DNAJC2 (BioGRID) [PMID 33957083]; DNAJC25 (BioGRID) [PMID 33957083]; DNAJC9 (IntAct/BioGRID) [PMID 34591612]; DOCK2 (BioGRID) [PMID 22199357]; DOP1B (BioGRID) [PMID 22199357]; DRG1 (BioGRID) [PMID 35271311]; DSP (BioGRID) [PMID 22199357]; DUSP1 (IntAct/BioGRID) [PMID 31980649]; DUSP5 (BioGRID) [PMID 22199357]; EBNA1BP2 (IntAct/BioGRID) [PMID 34591612]; ECE1 (BioGRID) [PMID 22199357]; EDEM1 (BioGRID) [PMID 32423001]; EEF1A1 (BioGRID) [PMID 22199357]; EEF1G (BioGRID) [PMID 22199357]; EFTUD2 (BioGRID) [PMID 28515276]; EGFR (BioGRID) [PMID 22199357]; EGR1 (BioGRID) [PMID 22199357].
MTDH interacts with EIF1B (IntAct) [PMID 17353931]; EIF2S1 (BioGRID) [PMID 22199357]; EIF2S2 (BioGRID) [PMID 22199357]; EIF2S3 (BioGRID) [PMID 35271311]; ELN (BioGRID) [PMID 22199357]; ELOVL5 (BioGRID) [PMID 34079125]; EMC4 (BioGRID) [PMID 27342126]; EMD (BioGRID) [PMID 34079125]; EML1 (BioGRID) [PMID 22199357]; ENO1 (BioGRID) [PMID 22199357]; EP300 (BioGRID) [PMID 27956703, 33742100]; EPB41L1 (IntAct/BioGRID) [PMID 34591612]; EPHA8 (IntAct/BioGRID) [PMID 35384245]; EPHB1 (BioGRID) [PMID 22199357]; EPHX2 (BioGRID) [PMID 22199357]; ERCC2 (BioGRID) [PMID 22199357]; ERGIC2 (BioGRID) [PMID 34079125]; ERICH6B (BioGRID) [PMID 22199357]; ESAM (BioGRID) [PMID 22199357]; ESR1 (IntAct/BioGRID) [PMID 21182205, 33731348]; ESRRA (BioGRID) [PMID 28627585]; EXOSC2 (IntAct/BioGRID) [PMID 34591612]; EXOSC4 (IntAct/BioGRID) [PMID 26496610]; EXOSC7 (IntAct/BioGRID) [PMID 34591612]; FAM184A (BioGRID) [PMID 22199357].
MTDH interacts with FAM20C (BioGRID) [PMID 32149426]; FANCI (BioGRID) [PMID 22199357]; FASN (BioGRID) [PMID 22199357]; FBL (BioGRID) [PMID 22199357, 34079125]; FBXW2 (BioGRID) [PMID 33962073]; FBXW7 (BioGRID) [PMID 33658012]; FCGRT (BioGRID) [PMID 22199357]; FGF23 (BioGRID) [PMID 22199357]; FKBP8 (BioGRID) [PMID 32877691]; FLNA (BioGRID) [PMID 22199357]; FLNC (BioGRID) [PMID 22199357]; FMR1 (IntAct/BioGRID) [PMID 32525608, 34591612]; FN1 (BioGRID) [PMID 22199357]; FTSJ3 (IntAct/BioGRID) [PMID 34591612]; FXR1 (IntAct/BioGRID) [PMID 34591612]; FXR2 (IntAct/BioGRID) [PMID 34591612]; FZR1 (BioGRID) [PMID 33306668]; G3BP2 (BioGRID) [PMID 35271311]; GABARAP (IntAct) [PMID 20562859]; GABRA1 (BioGRID) [PMID 36030824]; GHDC (BioGRID) [PMID 22199357]; GJD3 (BioGRID) [PMID 34079125]; GLDC (BioGRID) [PMID 34244482]; GLG1 (BioGRID) [PMID 22199357]; GNL2 (BioGRID) [PMID 33961781].
MTDH interacts with GRB7 (BioGRID) [PMID 34718347]; GRID1 (BioGRID) [PMID 22199357]; GRWD1 (BioGRID) [PMID 29991511]; GSPT1 (BioGRID) [PMID 35271311]; GTF3C4 (IntAct/BioGRID) [PMID 34591612]; H4C1 (BioGRID) [PMID 30804502]; H4C11 (BioGRID) [PMID 30804502]; H4C12 (BioGRID) [PMID 30804502]; H4C13 (BioGRID) [PMID 30804502]; H4C14 (BioGRID) [PMID 30804502]; H4C15 (BioGRID) [PMID 30804502]; H4C16 (BioGRID) [PMID 30804502]; H4C2 (BioGRID) [PMID 30804502]; H4C3 (BioGRID) [PMID 30804502]; H4C4 (BioGRID) [PMID 30804502]; H4C5 (BioGRID) [PMID 30804502]; H4C6 (BioGRID) [PMID 30804502]; H4C8 (BioGRID) [PMID 30804502]; H4C9 (BioGRID) [PMID 30804502]; HACE1 (BioGRID) [PMID 22199357]; HERC5 (BioGRID) [PMID 22199357]; HIF1AN (IntAct) [PMID 29426014]; HNRNPA0 (BioGRID) [PMID 22199357]; HNRNPA1 (BioGRID) [PMID 22199357]; HNRNPA2B1 (BioGRID) [PMID 22199357].
MTDH interacts with HNRNPA3 (BioGRID) [PMID 22199357]; HNRNPM (IntAct/BioGRID) [PMID 34591612]; HP1BP3 (IntAct/BioGRID) [PMID 22199357, 34591612]; HSD17B11 (BioGRID) [PMID 34079125]; HSD3B7 (BioGRID) [PMID 34079125]; HSPG2 (BioGRID) [PMID 22199357]; ICA1L (BioGRID) [PMID 22199357]; IFI16 (BioGRID) [PMID 31665637]; IFI27L1 (BioGRID) [PMID 33961781]; IFT46 (BioGRID) [PMID 22199357]; IKBKB (BioGRID) [PMID 22199357]; IL17RA (BioGRID) [PMID 22199357]; IL2RB (BioGRID) [PMID 22199357]; ILF3 (IntAct/BioGRID) [PMID 34591612]; INSR (IntAct/BioGRID) [PMID 35384245]; INSRR (IntAct/BioGRID) [PMID 35384245]; IPO9 (BioGRID) [PMID 22199357]; IRF2 (IntAct/BioGRID) [PMID 30833792]; IRS2 (BioGRID) [PMID 22199357]; ISG15 (BioGRID) [PMID 33024031]; ITFG1 (BioGRID) [PMID 25437307]; ITGB5 (BioGRID) [PMID 22199357]; ITPR3 (BioGRID) [PMID 22199357]; JADE3 (BioGRID) [PMID 22199357]; JAG1 (BioGRID) [PMID 22199357].
MTDH interacts with JUN (IntAct/BioGRID) [PMID 25609649, 27956703]; KCNH1 (BioGRID) [PMID 22199357]; KCNQ5 (BioGRID) [PMID 22199357]; KDM6A (BioGRID) [PMID 22199357]; KMT2B (BioGRID) [PMID 22199357]; LAMA5 (BioGRID) [PMID 22199357]; LAMP1 (IntAct/BioGRID) [PMID 29568061]; LARP4B (BioGRID) [PMID 29395067]; LAS1L (IntAct/BioGRID) [PMID 34591612]; LDLRAD2 (BioGRID) [PMID 22199357]; LIN28A (IntAct) [PMID 34816099]; LINC02910 (BioGRID) [PMID 33961781]; LMNA (IntAct/BioGRID) [PMID 22412018, 29568061]; LNPK (BioGRID) [PMID 34079125]; LOXL4 (BioGRID) [PMID 22199357]; LRIG3 (BioGRID) [PMID 22199357]; LRP1 (BioGRID) [PMID 22199357]; LRP5 (BioGRID) [PMID 22199357]; LRRC59 (BioGRID) [PMID 22199357, 32788342, 34079125]; LRRK2 (IntAct) [PMID 31046837]; LYAR (IntAct) [PMID 17353931]; MAP3K12 (BioGRID) [PMID 22199357]; MAP3K14 (IntAct/BioGRID) [PMID 30833792]; MCM6 (BioGRID) [PMID 22199357]; MDM2 (BioGRID) [PMID 30560724].
MTDH interacts with MEGF11 (BioGRID) [PMID 22199357]; MEN1 (BioGRID) [PMID 35850772]; METAP2 (BioGRID) [PMID 35271311]; METTL3 (BioGRID) [PMID 22199357]; MFGE8 (BioGRID) [PMID 22199357]; MIAT (BioGRID) [PMID 36067288]; MLPH (BioGRID) [PMID 22199357]; MME (IntAct/BioGRID) [PMID 17342744]; MMP2 (BioGRID) [PMID 22199357]; MNS1 (IntAct/BioGRID) [PMID 30021884]; MNT (BioGRID) [PMID 22199357]; MRC2 (BioGRID) [PMID 22199357]; MRPL11 (IntAct/BioGRID) [PMID 34591612]; MRPL39 (BioGRID) [PMID 22199357]; MRPL44 (BioGRID) [PMID 22199357]; MRTO4 (IntAct/BioGRID) [PMID 34591612]; MST1R (IntAct/BioGRID) [PMID 35384245]; MTREX (IntAct/BioGRID) [PMID 34591612]; MTUS2 (IntAct/BioGRID) [PMID 28514442]; MVK (IntAct/BioGRID) [PMID 34591612]; MYBBP1A (IntAct/BioGRID) [PMID 34591612]; MYC (BioGRID) [PMID 35013218]; MYCN (BioGRID) [PMID 35013218]; MYH9 (BioGRID) [PMID 22199357]; MYL5 (BioGRID) [PMID 22199357].
MTDH interacts with NAA40 (BioGRID) [PMID 33916271]; NCL (BioGRID) [PMID 22199357]; NDC80 (BioGRID) [PMID 33961781]; NEB (BioGRID) [PMID 22199357]; NEO1 (BioGRID) [PMID 22199357]; NFKB2 (BioGRID) [PMID 22199357]; NFX1 (BioGRID) [PMID 31059266]; NOC3L (IntAct/BioGRID) [PMID 34591612]; NOP2 (IntAct/BioGRID) [PMID 34591612]; NOP56 (IntAct/BioGRID) [PMID 34591612]; NOTCH3 (BioGRID) [PMID 22199357]; NPC1 (BioGRID) [PMID 22199357]; NPM1 (BioGRID) [PMID 22199357, 35271311]; NPR1 (BioGRID) [PMID 22199357]; NR2C2 (BioGRID) [PMID 30463901]; NR2E1 (IntAct/BioGRID) [PMID 26186194, 28514442]; NTRK1 (BioGRID) [PMID 25921289]; NUDC (BioGRID) [PMID 35831314]; NUP210 (BioGRID) [PMID 22199357]; NXF4 (BioGRID) [PMID 22199357]; OBSCN (BioGRID) [PMID 22199357]; OGT (BioGRID) [PMID 22199357, 32994395]; OR8G5 (BioGRID) [PMID 22199357]; OSMR (BioGRID) [PMID 22199357]; OTUD6B (IntAct/BioGRID) [PMID 19615732].
MTDH interacts with OTULINL (BioGRID) [PMID 31056421]; PABPC4 (IntAct/BioGRID) [PMID 34591612]; PCCB (BioGRID) [PMID 22199357]; PCDH7 (BioGRID) [PMID 22199357]; PDCD11 (IntAct/BioGRID) [PMID 22199357, 34591612]; PHB1 (BioGRID) [PMID 27025967]; PKN1 (BioGRID) [PMID 22199357]; PLAT (BioGRID) [PMID 22199357]; PLD2 (BioGRID) [PMID 22199357]; PLEC (BioGRID) [PMID 22199357, 22939629]; PLEKHA4 (BioGRID) [PMID 31091453]; PLEKHO2 (BioGRID) [PMID 22199357]; PLGRKT (IntAct) [PMID 29568061]; PLXNA3 (BioGRID) [PMID 22199357]; PML (BioGRID) [PMID 34795231]; PPFIA2 (BioGRID) [PMID 22199357]; PRICKLE4 (BioGRID) [PMID 22199357]; PRMT1 (BioGRID) [PMID 34728620]; PRP4K (IntAct/BioGRID) [PMID 34591612]; PRPSAP1 (BioGRID) [PMID 22199357]; PRPSAP2 (BioGRID) [PMID 22199357]; PSENEN (BioGRID) [PMID 33961781]; PSIP1 (BioGRID) [PMID 22199357]; PSMD10 (BioGRID) [PMID 22199357]; PSPC1 (BioGRID) [PMID 35271311].
MTDH interacts with PTCH1 (BioGRID) [PMID 26885983]; PTHLH (BioGRID) [PMID 22199357]; PTPN1 (BioGRID) [PMID 32877691]; PTRH2 (BioGRID) [PMID 29568061]; PUM3 (IntAct/BioGRID) [PMID 34591612]; PURA (IntAct/BioGRID) [PMID 34591612]; PURB (BioGRID) [PMID 22199357]; PWP2 (BioGRID) [PMID 22199357]; PXMP2 (BioGRID) [PMID 34079125]; RAB11A (BioGRID) [PMID 37232246]; RAB24 (BioGRID) [PMID 22199357]; RAB25 (BioGRID) [PMID 37232246]; RAB3B (BioGRID) [PMID 34079125]; RAB5A (BioGRID) [PMID 34079125]; RAB7A (BioGRID) [PMID 34432599]; RAB9A (BioGRID) [PMID 34079125]; RAC2 (BioGRID) [PMID 31871319]; RAC3 (BioGRID) [PMID 31871319]; RACK1 (BioGRID) [PMID 35271311]; RAF1 (BioGRID) [PMID 36244648]; RALY (BioGRID) [PMID 22199357]; RANBP1 (BioGRID) [PMID 35831314]; RANBP9 (BioGRID) [PMID 35833506]; RARA (BioGRID) [PMID 22199357, 35271311]; RBM28 (IntAct/BioGRID) [PMID 34591612].
MTDH interacts with RBM34 (IntAct/BioGRID) [PMID 34591612]; RBM42 (BioGRID) [PMID 35271311]; RBM8A (BioGRID) [PMID 35271311]; RC3H1 (BioGRID) [PMID 30209976]; RC3H2 (BioGRID) [PMID 30209976]; RCC1 (BioGRID) [PMID 22199357]; RECQL4 (BioGRID) [PMID 29229926]; REEP5 (BioGRID) [PMID 34079125]; RELA (IntAct/BioGRID) [PMID 18316612]; RGS13 (BioGRID) [PMID 22199357]; RHBDD1 (BioGRID) [PMID 31177093]; RHBDF2 (BioGRID) [PMID 31177093]; RHOA (BioGRID) [PMID 31871319]; RHOC (BioGRID) [PMID 31871319]; RHOD (BioGRID) [PMID 31871319]; RHOG (BioGRID) [PMID 31871319]; RHOT2 (BioGRID) [PMID 32877691]; RIGI (BioGRID) [PMID 32513696]; RIN1 (BioGRID) [PMID 22199357]; RIOX1 (IntAct/BioGRID) [PMID 34591612]; RIPK1 (BioGRID) [PMID 22199357]; RND2 (BioGRID) [PMID 31871319]; RNF123 (BioGRID) [PMID 22199357]; RNF2 (BioGRID) [PMID 24457600]; RNF213 (BioGRID) [PMID 22199357].
MTDH interacts with RNF4 (BioGRID) [PMID 29180619]; RNF43 (BioGRID) [PMID 34702444]; RNF8 (BioGRID) [PMID 35831895]; RPF2 (BioGRID) [PMID 22199357]; RPL10A (IntAct/BioGRID) [PMID 34591612]; RPL11 (BioGRID) [PMID 35271311]; RPL14 (IntAct/BioGRID) [PMID 34591612]; RPL15 (IntAct/BioGRID) [PMID 34591612]; RPL18 (IntAct/BioGRID) [PMID 34591612]; RPL18A (IntAct/BioGRID) [PMID 34591612]; RPL19 (BioGRID) [PMID 35271311]; RPL3 (IntAct/BioGRID) [PMID 34591612]; RPL4 (IntAct/BioGRID) [PMID 22199357, 34591612, 35271311]; RPL5 (IntAct/BioGRID) [PMID 22199357, 34591612, 35271311]; RPL6 (IntAct/BioGRID) [PMID 22199357, 34591612]; RPL7 (IntAct/BioGRID) [PMID 34591612]; RPL7A (IntAct/BioGRID) [PMID 34591612]; RPLP0 (IntAct/BioGRID) [PMID 34591612]; RPN1 (BioGRID) [PMID 34079125]; RPN2 (BioGRID) [PMID 34079125]; RPS16 (BioGRID) [PMID 35271311]; RPS24 (BioGRID) [PMID 34079125]; RRBP1 (IntAct/BioGRID) [PMID 34591612]; RRS1 (IntAct/BioGRID) [PMID 34591612]; RSL1D1 (IntAct/BioGRID) [PMID 34591612].
MTDH interacts with RSPO3 (BioGRID) [PMID 22199357]; RYR1 (BioGRID) [PMID 22199357]; SAR1A (BioGRID) [PMID 35844135]; SCAF4 (IntAct/BioGRID) [PMID 34591612]; SDC2 (BioGRID) [PMID 33961781]; SDK1 (BioGRID) [PMID 22199357]; SEC61B (BioGRID) [PMID 34079125]; SEC62 (BioGRID) [PMID 34079125]; SEC63 (BioGRID) [PMID 33957083]; SELENOI (BioGRID) [PMID 22199357]; SEPTIN9 (BioGRID) [PMID 30975701]; SERBP1 (BioGRID) [PMID 34079125]; SERF2 (BioGRID) [PMID 33961781]; SEZ6L2 (BioGRID) [PMID 22199357]; SGSM2 (BioGRID) [PMID 22199357]; SH2B2 (BioGRID) [PMID 22199357]; SIAE (BioGRID) [PMID 22199357]; SIRT2 (IntAct/BioGRID) [PMID 26186194, 28514442, 33961781]; SLC22A18AS (BioGRID) [PMID 22199357]; SLC25A46 (BioGRID) [PMID 32877691]; SLC38A4 (BioGRID) [PMID 22199357]; SND1 (IntAct/BioGRID) [PMID 22199357, 24981741, 28514442, 33961781, 34591612]; SNN (IntAct/BioGRID) [PMID 28514442, 33961781]; SNRNP40 (BioGRID) [PMID 22199357]; SNRNP70 (BioGRID) [PMID 29802200].
MTDH interacts with SPCS1 (BioGRID) [PMID 33961781]; SPEF2 (BioGRID) [PMID 22199357]; SPRED2 (BioGRID) [PMID 22199357]; SPTBN5 (BioGRID) [PMID 22199357]; SQSTM1 (BioGRID) [PMID 22199357, 30581152]; SRP19 (IntAct/BioGRID) [PMID 34591612, 35271311]; SRP68 (IntAct/BioGRID) [PMID 34591612, 35271311]; SRP72 (BioGRID) [PMID 35271311]; SRP9 (BioGRID) [PMID 35271311]; SRPK1 (IntAct/BioGRID) [PMID 34591612]; SRRM1 (IntAct/BioGRID) [PMID 34591612]; SRSF5 (IntAct/BioGRID) [PMID 34591612]; SRSF6 (IntAct/BioGRID) [PMID 34591612]; SSH3 (BioGRID) [PMID 22199357]; SSR1 (BioGRID) [PMID 34079125]; SSRP1 (IntAct/BioGRID) [PMID 34591612]; ST7 (BioGRID) [PMID 29395067]; STAU1 (IntAct/BioGRID) [PMID 30948266, 34591612, 36232890]; STEAP3 (BioGRID) [PMID 22199357]; STIM1 (BioGRID) [PMID 34079125]; STK25 (BioGRID) [PMID 22199357]; STX4 (BioGRID) [PMID 34079125]; STX7 (BioGRID) [PMID 34079125]; STXBP1 (BioGRID) [PMID 22199357]; SUPT16H (IntAct/BioGRID) [PMID 34591612].
MTDH interacts with SYK (IntAct/BioGRID) [PMID 32707033]; SYNE1 (BioGRID) [PMID 22199357]; SYNE2 (BioGRID) [PMID 22199357]; TACR2 (BioGRID) [PMID 22199357]; TAGLN (IntAct) [PMID 32774160]; TARDBP (BioGRID) [PMID 20020773]; TBC1D2B (BioGRID) [PMID 22199357]; TBCD (BioGRID) [PMID 22199357]; TBK1 (BioGRID) [PMID 37506885]; TBL2 (IntAct/BioGRID) [PMID 34591612]; TCIRG1 (BioGRID) [PMID 22199357]; TCOF1 (IntAct/BioGRID) [PMID 34591612]; TEP1 (BioGRID) [PMID 22199357]; TGOLN2 (BioGRID) [PMID 35696571]; THBS1 (BioGRID) [PMID 22199357]; THSD4 (BioGRID) [PMID 22199357]; TIMM50 (BioGRID) [PMID 22199357]; TINAGL1 (BioGRID) [PMID 22199357]; TLR9 (BioGRID) [PMID 30277474]; TMEM216 (IntAct/BioGRID) [PMID 26638075]; TMEM237 (IntAct/BioGRID) [PMID 26638075]; TMPO (BioGRID) [PMID 34079125]; TMPRSS11B (BioGRID) [PMID 34709727]; TMT1A (BioGRID) [PMID 34079125]; TNS2 (BioGRID) [PMID 22199357].
MTDH interacts with TOP1 (BioGRID) [PMID 22199357]; TOP2A (IntAct/BioGRID) [PMID 34591612]; TOPORS (BioGRID) [PMID 24529480]; TPTE (BioGRID) [PMID 28675297]; TRAPPC12 (BioGRID) [PMID 22199357]; TRIM21 (BioGRID) [PMID 22199357]; TRIM67 (BioGRID) [PMID 36215168]; TRPC4AP (BioGRID) [PMID 22199357]; TUBB3 (BioGRID) [PMID 22199357]; TUFM (BioGRID) [PMID 22199357]; UFL1 (BioGRID) [PMID 32807901]; USP14 (BioGRID) [PMID 30425250]; VIM (BioGRID) [PMID 22199357]; VIRMA (BioGRID) [PMID 29507755]; WDFY2 (BioGRID) [PMID 22199357]; WDR12 (BioGRID) [PMID 22199357]; WDR5 (BioGRID) [PMID 33022573]; WNK2 (BioGRID) [PMID 22199357]; WWP2 (BioGRID) [PMID 31048545]; XRCC6 (BioGRID) [PMID 30585729]; YBX1 (BioGRID) [PMID 22199357]; YBX3 (IntAct/BioGRID) [PMID 34591612]; ZBTB16 (BioGRID) [PMID 19648967]; ZBTB18 (IntAct) [PMID 35800763]; ZC3H18 (BioGRID) [PMID 29298432].
MTDH interacts with ZC3HAV1 (IntAct/BioGRID) [PMID 34591612]; ZNF559 (BioGRID) [PMID 22199357]; ZRANB1 (BioGRID) [PMID 35944360]; ZXDC (BioGRID) [PMID 22199357]; ZYG11B (IntAct/BioGRID) [PMID 28514442].